Organism: Gallus gallus
Source: miEAA, miRBase Seed family mature

microRNAs (1):
gga-miR-1623

microRNA set: CAGGCAC
